Organism: Homo sapiens
Source: miEAA, NPInter mature

microRNAs (1):
hsa-miR-186-3p

microRNA set: AMZ1
